# response to estradiol (GO:0032355)

Organism: Rattus norvegicus
Source: miEAA, GO Annotations indirect mature

microRNAs (56):
rno-let-7a-5p, rno-let-7b-5p, rno-let-7c-5p, rno-let-7d-3p, rno-let-7d-5p, rno-let-7i-5p, rno-miR-1-3p, rno-miR-124-3p, rno-miR-125a-5p, rno-miR-129-5p, rno-miR-132-3p, rno-miR-133a-3p, rno-miR-133b-3p, rno-miR-138-5p, rno-miR-144-3p, rno-miR-150-5p, rno-miR-16-5p, rno-miR-17-5p, rno-miR-181a-5p, rno-miR-181d-3p, rno-miR-185-5p, rno-miR-18a-5p, rno-miR-200a-3p, rno-miR-203a-3p, rno-miR-206-3p,
rno-miR-208b-3p, rno-miR-20a-5p, rno-miR-21-3p, rno-miR-21-5p, rno-miR-212-3p, rno-miR-216a-5p, rno-miR-221-3p, rno-miR-222-3p, rno-miR-223-3p, rno-miR-26a-5p, rno-miR-26b-5p, rno-miR-290, rno-miR-29a-3p, rno-miR-29b-3p, rno-miR-29c-3p, rno-miR-30a-5p, rno-miR-30b-5p, rno-miR-30c-1-3p, rno-miR-30c-5p, rno-miR-320-3p, rno-miR-322-5p, rno-miR-338-3p, rno-miR-34a-3p, rno-miR-34a-5p, rno-miR-351-5p,
rno-miR-378a-5p, rno-miR-382-5p, rno-miR-433-3p, rno-miR-664-3p, rno-miR-92a-3p, rno-miR-98-5p
